# AUTISM, SUSCEPTIBILITY TO, 15

Organism: Homo sapiens
Source: DisGeNET, curated associations
Class: Finding

Associated genes (8):
- CDK8 (cyclin dependent kinase 8): score 0.30; GENOMICS_ENGLAND; 1 papers
- NONO (non-POU domain containing octamer binding): score 0.30; GENOMICS_ENGLAND; 1 papers
- POLR2A (RNA polymerase II subunit A): score 0.30; GENOMICS_ENGLAND; 1 papers
- SMARCD1 (SWI/SNF related BAF chromatin remodeling complex subunit D1): score 0.30; GENOMICS_ENGLAND; 1 papers
- WDR37 (WD repeat domain 37): score 0.30; GENOMICS_ENGLAND; 1 papers
- FBXW11 (F-box and WD repeat domain containing 11): score 0.30; GENOMICS_ENGLAND; 1 papers
- SIN3A (SIN3 transcription regulator family member A): score 0.30; GENOMICS_ENGLAND; 1 papers
- AUTS2 (activator of transcription and developmental regulator AUTS2): score 0.30; GENOMICS_ENGLAND; 1 papers

UMLS: C2677504
